# G protein-coupled receptor binding

Organism: Danio rerio
Source: Gene Ontology annotations
Aspect: molecular function
Evidence codes: IBA biological aspect of ancestor; IEA electronic annotation

Binding to a G protein-coupled receptor.

Genes annotated directly (2):
- arhgef1 (Rho guanine nucleotide exchange factor 1): enables, IEA; IBA
- npb (neuropeptide B): enables, IEA; IBA

Genes annotated directly: enables, IBA (6):
arhgef12a, arhgef12b, grk3, rln3b, sst6.2, tafa5a

Genes annotated directly: enables, IEA (8):
arhgef11, gna11a, gna11b, gna12b, gna14a, gna15.1, gna15.3, gnaq

Further genes annotated to more specific terms (95):
wnt10a, ccl34b.8, wnt2, cxcl-c13b, cxcl18a.1, ccl38a.3, npy, mrap2a, agrp, dvl3a, adma, wnt6a, ccl25b, apln, wnt7ba, gcga, pyyb, ccl19b, dvl1b, homer1b, nmba, ccl19a.2, cnrip1b, wnt5b, edn2,
npffr2a, ccl39.6, wnt8a, cxcl11.6, nts, ccl39.2, cxcl13, cxcl8a, lhb, mrap, wnt6b, p2ry2.3, spx, gal, wnt10b, rnf43, rspo3, nes, znrf3, wnt4, ccl32b.3, ndp, dvl1a, ptch2, ccl38a.4,
ccl38a.5, cxcl11.1, cxcl8b.1, cxcl11.8, cxcl11.3, wnt7ab, cxcl11.7, wnt1, ccl38.1, ccl36.1, calca, ccl34b.4, aplp1, ccl34b.1, ccl33.2, penka, wnt16, wnt11f2, apela, p2ry1, ccl33.3, arrb2a, gcgb, pdyn, cxcl11.4,
vps35, pnoca, si:ch211-202p1.5, fshb, ccl27a, dvl3b, ccl20a.4, cxl34c, ccl20l, nmu, ccl25a, pyya, qrfp, admb, magi2a, reep2, mlnl, ada2a, homer2, mrap2b

Identifier: GO:0001664
Synonyms: G protein coupled receptor binding; G-protein coupled receptor binding
Parent terms: is a signaling receptor binding
Child terms with annotated genes: frizzled binding (21); smoothened binding (1); opioid receptor binding (4); adenosine receptor binding (3); adrenergic receptor binding (2); adrenomedullin receptor binding (2); angiotensin receptor binding (1); calcitonin receptor binding (1); cannabinoid receptor binding (1); follicle-stimulating hormone receptor binding (2); glucagon receptor binding (2); motilin receptor binding (1); taste receptor binding (1); G protein-coupled glutamate receptor binding (2); chemokine receptor binding (33); dopamine receptor binding (3); neuropeptide receptor binding (17)
